Relations of Homo sapiens CAPN11 in curated interaction databases, through Pathway Commons

CAPN11 interacts with AKT1 (HPRD) [PMID 16139227]; ANAPC11 (IntAct/BioGRID) [PMID 21988832]; EIF3G (IntAct/BioGRID) [PMID 30021884]; MTREX (BioGRID) [PMID 26344197]; PRKAR1A (IntAct/BioGRID) [PMID 21988832]; PRKN (BioGRID) [PMID 35256949, 35509820]; PRODH (BioGRID) [PMID 26344197]; UNG (IntAct/BioGRID) [PMID 21988832]; XRCC6 (IntAct/BioGRID) [PMID 21988832].